DDOST-CDG ORPHA:300536
Homo sapiens, Enrichr library Orphanet Augmented 2021

Set type: genes associated with a disease
Resource: http://www.orphadata.org/

Genes (101):
- LRRC59 (leucine rich repeat containing 59)
- SAE1 (SUMO1 activating enzyme subunit 1)
- SLC52A2 (solute carrier family 52 member 2)
- RPS2 (ribosomal protein S2)
- SUMF2 (sulfatase modifying factor 2)
- SLC1A5 (solute carrier family 1 member 5)
- RRP9 (ribosomal RNA processing 9, U3 small nucleolar RNA binding protein)
- PSMB5 (proteasome 20S subunit beta 5)
- STT3A (STT3 oligosaccharyltransferase complex catalytic subunit A)
- EIF3D (eukaryotic translation initiation factor 3 subunit D)
- SHMT2 (serine hydroxymethyltransferase 2)
- APEH (acylaminoacyl-peptide hydrolase)
- RPN1 (ribophorin I)
- MRPL11 (mitochondrial ribosomal protein L11)
- PIGT (phosphatidylinositol glycan anchor biosynthesis class T)
- EIF3I (eukaryotic translation initiation factor 3 subunit I)
- PPP1R14B (protein phosphatase 1 regulatory inhibitor subunit 14B)
- NHP2 (NHP2 ribonucleoprotein)
- CHID1 (chitinase domain containing 1)
- ALG3 (ALG3 alpha-1,3- mannosyltransferase)
- APRT (adenine phosphoribosyltransferase)
- SURF4 (surfeit 4)
- EIF5A (eukaryotic translation initiation factor 5A)
- PPIB (peptidylprolyl isomerase B)
- OSTC (oligosaccharyltransferase complex non-catalytic subunit)
- RTCB (RNA 2',3'-cyclic phosphate and 5'-OH ligase)
- PSMB1 (proteasome 20S subunit beta 1)
- EIF6 (eukaryotic translation initiation factor 6)
- RPLP0 (ribosomal protein lateral stalk subunit P0)
- PSMB4 (proteasome 20S subunit beta 4)
- PSMB7 (proteasome 20S subunit beta 7)
- TUFM (Tu translation elongation factor, mitochondrial)
- ATRAID (all-trans retinoic acid induced differentiation factor)
- TMEM147 (transmembrane protein 147)
- TCTN3 (tectonic family member 3)
- WDR46 (WD repeat domain 46)
- MYDGF (myeloid derived growth factor)
- SND1 (staphylococcal nuclease and tudor domain containing 1)
- SCAMP3 (secretory carrier membrane protein 3)
- LMAN2 (lectin, mannose binding 2)
- SLC25A5 (solute carrier family 25 member 5)
- NPM3 (nucleophosmin/nucleoplasmin 3)
- QARS
- BCAP31 (B cell receptor associated protein 31)
- SNRPC (small nuclear ribonucleoprotein polypeptide C)
- KARS1 (lysyl-tRNA synthetase 1)
- PUF60 (poly(U) binding splicing factor 60)
- TARBP2 (TARBP2 subunit of RISC loading complex)
- DDOST (dolichyl-diphosphooligosaccharide--protein glycosyltransferase non-catalytic subunit)
- SLC39A1 (solute carrier family 39 member 1)
- IFRD2 (interferon related developmental regulator 2)
- HSD17B10 (hydroxysteroid 17-beta dehydrogenase 10)
- DPAGT1 (dolichyl-phosphate N-acetylglucosaminephosphotransferase 1)
- UQCRC1 (ubiquinol-cytochrome c reductase core protein 1)
- SNRPD2 (small nuclear ribonucleoprotein D2 polypeptide)
- SEC13 (SEC13 homolog, nuclear pore and COPII component)
- ITPA (inosine triphosphatase)
- PDIA6 (protein disulfide isomerase family A member 6)
- RPL8 (ribosomal protein L8)
- VPS25 (vacuolar protein sorting 25 homolog)
- MRPL14 (mitochondrial ribosomal protein L14)
- VCP (valosin containing protein)
- DPP3 (dipeptidyl peptidase 3)
- PSMD8 (proteasome 26S subunit, non-ATPase 8)
- ERGIC3 (ERGIC and golgi 3)
- RPS5 (ribosomal protein S5)
- ATG101 (autophagy related 101)
- IMPDH2 (inosine monophosphate dehydrogenase 2)
- AAR2 (AAR2 splicing factor)
- MANF (mesencephalic astrocyte derived neurotrophic factor)
- AAMP (angio associated migratory cell protein)
- APH1A (aph-1A gamma-secretase subunit)
- PSMC3 (proteasome 26S subunit, ATPase 3)
- CCT7 (chaperonin containing TCP1 subunit 7)
- PDIA4 (protein disulfide isomerase family A member 4)
- RPN2 (ribophorin II)
- ILF2 (interleukin enhancer binding factor 2)
- P4HB (prolyl 4-hydroxylase subunit beta)
- GSS (glutathione synthetase)
- GANAB (glucosidase II alpha subunit)
- SLC35B2 (solute carrier family 35 member B2)
- MOGS (mannosyl-oligosaccharide glucosidase)
- PPP1CA (protein phosphatase 1 catalytic subunit alpha)
- PSMC4 (proteasome 26S subunit, ATPase 4)
- PDIA3 (protein disulfide isomerase family A member 3)
- YIF1A (Yip1 interacting factor homolog A, membrane trafficking protein)
- LYPLA2 (lysophospholipase 2)
- RCC1 (regulator of chromosome condensation 1)
- STOML2 (stomatin like 2)
- TMED9 (transmembrane p24 trafficking protein 9)
- PRDX4 (peroxiredoxin 4)
- DCTPP1 (dCTP pyrophosphatase 1)
- COPZ1 (coat protein complex I subunit zeta 1)
- SNRPB (small nuclear ribonucleoprotein polypeptides B and B1)
- NME2 (NME/NM23 nucleoside diphosphate kinase 2)
- PSMB6 (proteasome 20S subunit beta 6)
- AHCY (adenosylhomocysteinase)
- RACK1 (receptor for activated C kinase 1)
- SEC61A1 (SEC61 translocon subunit alpha 1)
- SSR2 (signal sequence receptor subunit 2)
- SLC35A2 (solute carrier family 35 member A2)
